Cell type: Stromal cells, Stomach
Species: Homo sapiens
Database: ScType database
Tissue: Stomach

Expressed markers (15):
SHISA3, TRPA1, GLIS1, CXCL14, AC002511.2, TWIST2, OSR2, LINC03007, DPT, ACTA2, ACTG2, HSPB6, INHBA, PTGER1, AC131025.8
